Compound: PHENTOLAMINE
Species: Homo sapiens
Database: DGIdb

Targets (13):
- ADRA1A (adrenoceptor alpha 1A): inhibitor; GuideToPharmacology, TdgClinicalTrial
- ADRA1B (adrenoceptor alpha 1B): inhibitor; GuideToPharmacology
- ADRA1D (adrenoceptor alpha 1D): inhibitor; GuideToPharmacology
- ADRA2A (adrenoceptor alpha 2A): agonist, inhibitor; DTC, GuideToPharmacology, TEND, TdgClinicalTrial
- ADRA2B (adrenoceptor alpha 2B): inhibitor; GuideToPharmacology
- ADRA2C (adrenoceptor alpha 2C): inhibitor; GuideToPharmacology
- ALPP (alkaline phosphatase, placental): NCI
- CYP2C19 (cytochrome P450 family 2 subfamily C member 19): DTC
- CYP2D6 (cytochrome P450 family 2 subfamily D member 6 (gene/pseudogene)): DTC
- DRD2 (dopamine receptor D2): TTD
- KCNJ11 (potassium inwardly rectifying channel subfamily J member 11): NCI
- SLC2A4 (solute carrier family 2 member 4): NCI
- TYMS (thymidylate synthetase): NCI
